# negative regulation of DNA-binding transcription factor activity

Organism: Mus musculus
Source: miEAA, miRPathDB GO Biological process mature

microRNAs (1):
mmu-miR-2861
